Organism: Macaca mulatta
Source: Gene Ontology annotations
Aspect: biological process
Evidence codes: IEA electronic annotation

Genes annotated directly (2):
- RTCB (RNA 2',3'-cyclic phosphate and 5'-OH ligase): involved in, IEA
- TSLIG1 (tRNA splicing ligase complex subunit 1): involved in, IEA

Further genes annotated to more specific terms (11):
ERN1, TRPT1, TSEN2, TSLIG2, TSEN34, RTRAF, TSEN15, DDX1, PYROXD1, TSEN54, CLP1

GO term: RNA splicing, via endonucleolytic cleavage and ligation
Splicing of RNA via recognition of the folded RNA structure that brings the 5' and 3' splice sites into proximity and cleavage of the RNA at both the 3' and 5' splice sites by an endonucleolytic mechanism, followed by ligation of the exons.
Identifier: GO:0000394
Parent terms: is a RNA splicing
Child terms with annotated genes: RNA exon ligation (3); tRNA splicing, via endonucleolytic cleavage and ligation (12); mRNA splicing, via endonucleolytic cleavage and ligation (3)
